# adenosine metabolic process

Organism: Mus musculus
Source: Gene Ontology annotations
Aspect: biological process
Evidence codes: IBA biological aspect of ancestor; IDA direct assay; IEA electronic annotation; IMP mutant phenotype; ISO sequence orthology

The chemical reactions and pathways involving adenosine, adenine riboside, a ribonucleoside found widely distributed in cells of every type as the free nucleoside and in combination in nucleic acids and various nucleoside coenzymes.

Genes annotated directly (10):
- Acp3 (acid phosphatase 3): involved in, IDA PMID:18940592; IEA; ISO
- Ada (adenosine deaminase): involved in, ISO; IEA; ISO (part of response to purine-containing compound; part of inhibition of non-skeletal tissue mineralization) PMID:25644539
- Adk (adenosine kinase): involved in, ISO
- Bloc1s6 (biogenesis of lysosomal organelles complex-1, subunit 6, pallidin): acts upstream of or within, IMP PMID:28701731 | involved in, IMP PMID:28701731
- Nt5c1a (5'-nucleotidase, cytosolic IA): involved in, IBA; ISO
- Nt5c1b (5'-nucleotidase, cytosolic IB): involved in, IBA; ISO; IEA
- Nt5c2 (5'-nucleotidase, cytosolic II): involved in, ISO
- Nt5c3 (5'-nucleotidase, cytosolic III): involved in, ISO; IEA
- Nt5e (5' nucleotidase, ecto): involved in, ISO
- Ptgdr (prostaglandin D receptor): acts upstream of or within, IMP PMID:11562489

Further genes annotated to more specific terms (6):
Uox, Urad, Urah, Pnp, Mapda, Xdh

Identifier: GO:0046085
Synonyms: adenosine metabolism
Parent terms: is a purine ribonucleoside metabolic process
Child terms with annotated genes: adenosine catabolic process (7); adenosine biosynthetic process (1)
